Irf4 (interferon regulatory factor 4)
Mus musculus, RegNetwork

Targets (51):
H2-M3 Batf Stat1 Myd88 Rorc Irf9 Irf2 Icam1 Tlx3 Oasl1 Rel Mt2 Il1r1 Foxp3 Rock2 Spi1 Il10 H2-M10.5 H2-M10.6 Vcam1 Irf5 H2-M1 Il12rb1 Gbp2b H2-K1
H2-Q1 H2-M9 Oas1e Irf8 Cd44 Irf1 Bcl6 Pml Irf6 Oas1h H2-Q4 H2-M10.3 B2m H2-Aa Stat6 H2-M11 Il17f Fcgr1 Oas3 Il17a 2410137M14Rik Oas1f H2-M10.1 Irf7 Oas1d
Il21
